# thick mitotic spindle during mitotic metaphase

Organism: Schizosaccharomyces pombe
Source: PomBase single-locus phenotype annotations

A physical cellular phenotype observed in the vegetative growth phase of the life cycle in which the mitotic spindle is thicker than normal during mitotic metaphase.

Genes whose perturbation gives this phenotype (2):
- cut7 (kinesin-5 family plus-end directed microtubule motor, bimC subfamily Cut7): cut7-22 (amino_acid_mutation, Not assayed or wild type, microscopy) PMID:30463883
- pkl1 (kinesin-14 family minus-end directed microtubule motor Pkl1): pkl1delta (deletion, microscopy) PMID:25348260

Identifier: FYPO:0006884
Synonyms: increased mitotic spindle thickness during mitotic metaphase; thick mitotic spindle during mitotic metaphase during vegetative growth; thick spindle during mitotic metaphase of mitotic cell cycle
Parent terms: is a abnormal bipolar mitotic spindle; is a abnormal spindle morphology
